Organism: Candida albicans SC5314
Source: Gene Ontology annotations
Aspect: biological process
Evidence codes: IBA biological aspect of ancestor

Genes annotated directly (3):
- CAALFM_C205220CA (uncharacterized protein): involved in, IBA
- GLE2 (RNA export factor): involved in, IBA
- CAALFM_C105660CA (uncharacterized protein): involved in, IBA

Further genes annotated to more specific terms (5):
NUP159, CAALFM_C306440WA, CAALFM_C111910WA, CAALFM_C405180CA, NUP84

GO term: transcription-dependent tethering of RNA polymerase II gene DNA at nuclear periphery
The chromosome organization process in which the DNA sequence containing a gene transcribed by RNA polymerase II is maintained in a specific location at the nuclear periphery. In S. cerevisiae, this process involves cis-acting DNA sequences such as the TATA box and upstream activating sequence (UAS) elements, trans-acting transcriptional activators, and also the 3'-UTR of the transcript.
Identifier: GO:0000972
Parent terms: is a chromosome organization
Child terms with annotated genes: post-transcriptional tethering of RNA polymerase II gene DNA at nuclear periphery (5)
